Organism: Homo sapiens
Source: Harmonizome dataset MiRTarBase microRNA Targets
Set type: microRNA
Association: target gene-microRNA associations from low-throughput or high-throughput microRNA targeting studies
Measurement: association by data aggregation

Genes (9):
- H3-3B (H3.3 histone B)
- KAT6B (lysine acetyltransferase 6B)
- PSMD11 (proteasome 26S subunit, non-ATPase 11)
- FLACC1 (flagellum associated containing coiled-coil domains 1)
- KPNB1 (karyopherin subunit beta 1)
- RTL6 (retrotransposon Gag like 6)
- XPO1 (exportin 1)
- FOXC1 (forkhead box C1)
- SRSF5 (serine and arginine rich splicing factor 5)

Gene list: hsa-miR-1236-3p
Link: http://mirtarbase.mbc.nctu.edu.tw/php/detail.php?mirtid=MIRT036249
